# Distal tubule cells

Organism: Mus musculus
Source: PanglaoDB
Organ: Kidney
Germ layer: Mesoderm

Canonical markers (14):
- Umod (uromodulin)
- Vdr (vitamin D (1,25-dihydroxyvitamin D3) receptor)
- Wnk1 (WNK lysine deficient protein kinase 1)
- Kcnj16 (potassium inwardly-rectifying channel, subfamily J, member 16)
- Slc8a1 (solute carrier family 8 (sodium/calcium exchanger), member 1)
- Cldn8 (claudin 8)
- Sostdc1 (sclerostin domain containing 1)
- Wnk4 (WNK lysine deficient protein kinase 4)
- Slc12a3 (solute carrier family 12, member 3)
- Pgam2 (phosphoglycerate mutase 2)
- Kcnj1 (potassium inwardly-rectifying channel, subfamily J, member 1)
- Avpr2 (arginine vasopressin receptor 2)
- Rhcg (Rh family C glycoprotein)
- Aqp2 (aquaporin 2)

Other markers (34):
Abca13, Acsm2, Atp5mk, Calb1, Clcnkb, Cwh43, Defb1, Egf, Emx1, Fxyd2, Hoxb5os, Hoxd8, Jag1, Kap, Kl, Klhl3, Klk1, Kng2, Larp1b, Lhx1, Lhx1os, Pvalb, Scnn1a, Sgms2, Slc16a7,
Tfrc, Tmem213, Tmem52b, Trhde, Trpm6, Trpm7, Tsc22d2, Uroc1, Wfdc15b
